Cell type: Stem cell, Aorta
Species: Mus musculus
Database: CellMarker 2.0
Cell Ontology: CL:0000034
Papers: Fate and State of Vascular Smooth Muscle Cells in Atherosclerosis. Circulation 2021 (PMID 34029141) | Different Roles of Stem/Progenitor Cells in Vascular Remodeling. Antioxidants & redox signaling 2020 (PMID 33107320)
Tissue: Aorta
Condition: normal

Marker genes (2):
- Ly6a (lymphocyte antigen 6 family member A): reported as Sca-1; review (PMID 33107320, 34029141)
- Kit (Kit proto-oncogene receptor tyrosine kinase): review (PMID 33107320)
